Organism: Homo sapiens
Source: CellMarker 2.0
Tissue: Embryonic stem cell
Condition: normal

Marker genes (7):
- CD34 (CD34 molecule): experiment (PMID 22567895)
- CD44 (CD44 molecule (IN blood group)): experiment (PMID 22567895)
- ENG (endoglin): experiment (PMID 22567895, 25159063)
- HLA-ABC: experiment (PMID 22567895)
- HLA-DR: experiment (PMID 22567895)
- NT5E (5'-nucleotidase ecto): reported as CD73; experiment (PMID 22567895, 25159063)
- THY1 (Thy-1 cell surface antigen): reported as CD90; experiment (PMID 22567895, 25159063)

Cell type: Mesenchymal stem cell, Embryonic stem cell
Cell Ontology: CL:0000134
Papers: [Comparative characteristics of new mesenchymal stem cell lines derived from human embryonic stem cells, bone marrow and foreskin]. Tsitologiia 2012 (PMID 22567895) | Human embryonic stem cell derived-mesenchymal stem cells: an alternative mesenchymal stem cell source for regenerative medicine therapy. Regenerative medicine 2014 (PMID 25159063)
